# CAMTA1 (calmodulin binding transcription activator 1)

Organism: Homo sapiens
Source: ChEA3 tissue library, fibroblast
Content: genes co-expressed with the factor in samples of this tissue

Co-expressed genes (300):
DPY30 COX14 SLIRP SEC61B ROMO1 NDUFB4 TRMT112 TOMM5 NDUFC1 TMEM258 SRP14 SKP1 MRPL22 NICOL1 NDUFS4 OST4 NDUFB3 UQCRQ ATP5ME PSMB1 ATP5PO MRPL33 NDUFAB1 SNRPD2 NDUFA12
SMIM26 NDUFA13 ATP5MC1 DAD1 POLR2F ATP6V1G1 NBDY MIEN1 PARK7 NDUFB2 SF3B6 NOP10 NDUFS5 MGST3 COX7A2 COX4I1 MIF TXNDC17 ATP6V1F NDUFA8 TMEM160 SNRPG UQCR11 HIGD2A PRDX1
ATP5PF DGUOK MRPL36 PSMA2 GSTP1 PSMB5 HSBP1 LAMTOR2 HSPE1 APRT COX7A2L UCHL3 MRPL55 CYSTM1 RNASEK UQCRH NDUFB8 TMEM256 SAP18 SSBP1 ATP5MJ MRPS24 NDUFS8 ATP5MK ZCRB1
RTL8A NDUFB10 ATOX1 RBIS PSMB3 POLR2G SH3BGRL3 COA3 LRRC75A MRPS11 PSMA3 WASHC3 EMC4 SMIM20 COX6B1 HINT1 DYNLL1 UBL5 LAMTOR4 PSMA4 NDUFB9 S100A11 MRPL13 COX16 SRI
OCIAD2 DYNLT1 LAMTOR5 TMEM126A NDUFV2 PTS SS18L2 NEDD8 AC104451.2 ABRACL ATRAID COX6C WDR83OS HIGD1A SFT2D1 VPS29 PSMA7 TMEM147 LSM10 NHP2 METTL26 GTF3C6 PSMA1 GNG5 SELENOH
COMMD6 SEC61G RP11-572P18.1 TMEM208 TMEM219 MYL12B PTRHD1 NDUFC2 SEC11C SDHB HMGN3 GABARAPL2 ATP5PB S100A10 SRP19 ARPC2 ATP5F1C MTLN COPS6 POP5 NDUFA2 CNBP PSMB6 ATP5MG SNU13
PAM16 EEF1E1 DNPH1 TIMM23 ELOB CMC1 C11orf98 MPV17 PSENEN RNF7 BOLA3 RPL15 ZNF706 PET100 GSTO1 TMEM14C NDUFA1 PHPT1 NDUFAF4 BUD31 ARPC3 NDUFB11 CARD19 SEM1 ORMDL2
MTCH2 RP13-93L13.2 PNKD CAPZA2 TIMM13 ACP1 CH507-9B2.3 ISCA2 MRPL27 SPCS2 BLOC1S2 TOMM6 ATP6V0B PDZD11 EXOSC1 TIMM17B COMMD3 AC004556.1 EMC6 MPC1 MRPL32 MRPL52 NPC2 DGCR6L NME1
GLRX3 DCTN6 MRPL18 TIMM10 GTF2A2 SNRPC OSTC CNPY2 TBCB SUMO1 DPM2 TMEM14A ERG28 KRT10-AS1 SMIM30 NAA20 HIKESHI MRPS12 REXO2 NDUFB7 GLRX2 MRPL34 NUDT5 TMBIM4 SELENOK
CIAO2B PFDN1 NDUFA9 NDUFA3 PSMD10 MICOS13 C14orf119 MRPS28 TMSB4X NUDT14 QDPR CMC2 C1orf56 GHITM TRIAP1 EIF1B COA4 STRA13 COX8A PHLDA2 LSM1 TCEAL9 MRPS18A SDF2 BEX3
COX5A PSMA6 CCDC28B ATP5IF1 HINT2 TAF9 METTL5 S100A13 COMMD8 CIAO2A TXNDC9 HDDC2 ANKRD13C-DT CDC123 ARL2 MDH1 CUTA AC004057.1 PDCD5 GNG10 BET1 IFT25 VDAC2 NDUFA11 CHCHD7
TSG101 SEZ6 MTX2 YIF1A CDC26 CH17-13I23.3 TMEM230 COX6A1 FXN MTIF3 TMEM179B MGST1 PRDX5 THOC7 NDUFV2P1 RPP21 MRPL39 PDHB CWC15 COA8 PMF1 PSMD11 PAIP2 MRPS15 SKIC8
